increased protein localization to telomere during vegetative growth
Schizosaccharomyces pombe, PomBase single-locus phenotype annotations

A cell phenotype observed in the vegetative growth phase of the life cycle in which the localization of a protein to the telomere of a chromosome is increased.

Identifier: FYPO:0004656
Synonyms: increased protein localisation to chromosome, telomeric region, during vegetative growth; increased protein localisation to telomere during vegetative growth; increased protein localization to chromosome, telomeric region, during vegetative growth
Parent terms: is a increased protein localization to chromosome during vegetative growth; is a abnormal protein localization to telomere during vegetative growth
Child terms with annotated genes: increased protein localization to subtelomeric heterochromatin during vegetative growth (9)

Genes whose perturbation gives this phenotype (12):
- ssb1 (DNA replication factor A subunit Ssb1): rad11-D223Y (amino_acid_mutation, Not assayed or wild type, Chromatin immunoprecipitation experiment) PMID:14654689; rad11-D223Y (amino_acid_mutation, Not assayed or wild type, Chromatin immunoprecipitation experiment) PMID:17429064
- nbs1 (Mre11 complex BRCT domain subunit Nbs1): nbs1-c60-delta (partial_amino_acid_deletion, Not assayed or wild type, Chromatin immunoprecipitation experiment) PMID:20140190
- ssu72 (RNA polymerase II CTD phosphatase Ssu72): ssu72delta (deletion, Chromatin immunoprecipitation experiment) PMID:30796050; ssu72delta (deletion, microscopy) PMID:30796050
- pof8 (LARP7 family RNA-binding protein Pof8/Lar7): pof8-[delta289-402] (partial_amino_acid_deletion, Not assayed or wild type, Chromatin immunoprecipitation experiment) PMID:29422503
- sds21 (serine/threonine protein phosphatase PP1 catalytic subunit Sds21): sds21delta (deletion, Chromatin immunoprecipitation experiment) PMID:24656819
- stn1 (telomere cap complex subunit Stn1): stn1-226 (amino_acid_mutation, Not assayed or wild type, Chromatin immunoprecipitation experiment) PMID:29774234
- rap1 (telomere-binding protein Rap1): rap1delta (deletion, Chromatin immunoprecipitation experiment) PMID:31289327
- pku80 (Ku domain protein Pku80): pku80delta (deletion, Chromatin immunoprecipitation experiment) PMID:12930956
- tpz1 (telomere-protecting protein): tpz1-W498R,I501R (amino_acid_mutation, Knockdown, Chromatin immunoprecipitation experiment) PMID:25330395; tpz1-K242R (amino_acid_mutation, Not assayed or wild type, Chromatin immunoprecipitation experiment) PMID:24925530; tpz1(1-484),L449R (amino_acid_deletion_and_mutation, Not assayed or wild type, Chromatin immunoprecipitation experiment) PMID:25330395; 1 more
- ter1 (ncRNA): ter1-delta(25-1135)::ura4+-tk (partial_nucleotide_deletion, Null, Chromatin immunoprecipitation experiment) PMID:29422503
- rad3 (ATR checkpoint kinase Rad3): rad3delta (deletion, Chromatin immunoprecipitation experiment) PMID:20140190; rad3(1-1476) (partial_amino_acid_deletion, Not assayed or wild type, Chromatin immunoprecipitation experiment) PMID:20140190; rad3+ (wild_type, Overexpression, Chromatin immunoprecipitation experiment) PMID:20140190
- tel1 (ATM checkpoint kinase): tel1+ (wild_type, Overexpression, Chromatin immunoprecipitation experiment) PMID:20140190

Further genes annotated to more specific terms (8):
lem2, raf1, cnp1, tor1, lsd1, pst2, swi1, dcr1
